Bilastine H1-Antihistamine Action
Rattus norvegicus, PathWhiz, Enrichment Map gene sets

Identifier: PW061119
Note: members projected from human orthologs

Genes (7):
Itpr1, Plcb1, Hrh1, Prkcb, Gnb1, Gnaq, Nfkb1
